hydroxypyruvate isomerase activity
Xenopus laevis, Gene Ontology annotations

Catalysis of the reaction: 3-hydroxypyruvate = 2-hydroxy-3-oxopropanoate.

Identifier: GO:0008903
Parent terms: is a intramolecular oxidoreductase activity, interconverting aldoses and ketoses
Aspect: molecular function
Evidence codes: IEA electronic annotation

Genes annotated directly (1):
- hyi.L (hydroxypyruvate isomerase (putative) L homeolog): enables, IEA
